# cellular response to indole-3-methanol

Organism: Gallus gallus
Source: Gene Ontology annotations
Aspect: biological process
Evidence codes: IEA electronic annotation

Any process that results in a change in state or activity of a cell (in terms of movement, secretion, enzyme production, gene expression, etc.) as a result of an indole-3-methanol stimulus.

Genes annotated directly: involved in, IEA (5):
CTNNA1, BRCA1, CTNNB1, JUP, CDH1

Identifier: GO:0071681
Synonyms: cellular response to indole-3-carbinol
Parent terms: is a response to indole-3-methanol; is a cellular response to alcohol; is a cellular response to nitrogen compound
